Organism: Homo sapiens
Source: Probes & Drugs

Targets (7):
- PPARG (peroxisome proliferator activated receptor gamma): agonist
- RXRG (retinoid X receptor gamma): biochemical pActivity 8.12
- RARB (retinoic acid receptor beta): biochemical pActivity 6.8
- RXRB (retinoid X receptor beta): antagonist; biochemical pActivity 8.0
- RARA (retinoic acid receptor alpha): biochemical pActivity 7.08
- RXRA (retinoid X receptor alpha): antagonist; biochemical pActivity 8.5
- RARG (retinoic acid receptor gamma): biochemical pActivity 5.96

Compound: LG100754
